# decondensation

Organism: Homo sapiens
Source: Harmonizome dataset GeneRIF Biological Term Annotations
Set type: biological term
Association: gene-biological term associations from literature-supported statements describing functions of genes
Measurement: association by literature curation

Genes (19):
- ATM (ATM serine/threonine kinase)
- AURKB (aurora kinase B)
- CDT1 (chromatin licensing and DNA replication factor 1)
- ELANE (elastase, neutrophil expressed)
- ESR1 (estrogen receptor 1)
- GMNN (geminin DNA replication inhibitor)
- H1-8 (H1.8 linker histone)
- H3-4 (H3.4 histone, cluster member)
- KAT7 (lysine acetyltransferase 7)
- MPO (myeloperoxidase)
- NAT10 (N-acetyltransferase 10)
- NPM1 (nucleophosmin 1)
- NPM2 (nucleophosmin/nucleoplasmin 2)
- NPM3 (nucleophosmin/nucleoplasmin 3)
- PADI2 (peptidyl arginine deiminase 2)
- PPP1R10 (protein phosphatase 1 regulatory subunit 10)
- PTMA (prothymosin alpha)
- SET (SET nuclear proto-oncogene)
- SUN1 (Sad1 and UNC84 domain containing 1)
